GO term: epinephrine uptake
Species: Sus scrofa
Database: Gene Ontology annotations
Description: The directed movement of epinephrine into a cell, typically presynaptic neurons or glial cells. Epinephrine is a hormone produced by the medulla of the adrenal glands that increases heart activity, improves the power and prolongs the action of muscles, and increases the rate and depth of breathing. It is synthesized by the methylation of norepinephrine.
Identifier: GO:0051625
Synonyms: adrenaline reuptake; adrenaline uptake; epinephrine import; epinephrine reuptake
Parent terms: is a transport
Aspect: biological process
Evidence codes: IEA electronic annotation

Genes annotated directly (2):
- SLC22A3 (solute carrier family 22 member 3): involved in, IEA
- SLC29A4 (solute carrier family 29 member 4): involved in, IEA
